Organism: Caenorhabditis elegans
Source: Gene Ontology annotations
Aspect: molecular function
Evidence codes: IEA electronic annotation

Genes annotated directly (1):
- gnrr-1 (G-protein coupled receptors family 1 profile domain-containing protein): enables, IEA

GO term: vasopressin receptor activity
Combining with vasopressin to initiate a change in cell activity.
Identifier: GO:0005000
Parent terms: is a G protein-coupled peptide receptor activity
